# Colonic malakoplakia

Organism: Homo sapiens
Source: Enrichr library Rare Diseases AutoRIF ARCHS4 Predictions
Set type: genes associated with a disease
Resource: https://amp.pharm.mssm.edu/geneshot/

Genes (200):
USF2, NUCB1, PLEKHM2, NPC2, LAMP1, GPR84, LGMN, SRC, MAPKAPK2, C3AR1, OSCAR, NINJ1, METRNL, KCNK13, TOM1, IFI30, CD163, TRPM2, IL10RA, TNIP1, LILRB2, OLFML2B, CTSZ, KCNAB2, IFNGR2,
MGAT1, FCER1G, TMEM51, NR1H3, STX11, FERMT3, RAB7B, RAB5C, PFKFB3, SLC2A6, UNC93B1, PLXND1, EFHD2, FPR3, SPI1, STAB1, TICAM1, ARAP1, RASSF4, RP11-295K3.1, HK3, CTSA, CMKLR1, TMEM127, TNFRSF14,
ARRB2, CEBPB, VASP, FLVCR2, PSAP, CYTH4, GRAMD1A, ADA2, TYROBP, RPS6KA1, SLC43A2, OGFR, SLC7A7, TMBIM1, SBNO2, VSIG4, CCL2, AP5B1, SLCO2B1, ABHD12, FOLR2, CYBA, CLCN7, SIGLEC9, FTL,
CSF1R, SLC15A3, LILRB1, ADAP2, DPP7, ENG, TCIRG1, TGFB1, VAV1, RAB20, CTSB, TYMP, ITGAM, PLD3, FTH1, PLEKHO2, HMOX1, LAPTM5, ICAM1, CYP27A1, AIF1, SLC37A2, PRKCD, TPP1, PLAUR,
NCKAP1L, ARPC1B, ACP2, ZNF710, FCGRT, CCR1, GRINA, CD4, IRF5, ITGAX, LHFPL2, MPEG1, MSC, AP1B1, CCRL2, NCF2, RNASE1, TBXAS1, LILRB5, SH3BP1, EMILIN2, PNPLA6, SCPEP1, CTSS, MS4A7,
TBC1D2, LILRB4, CCR5, ARHGAP31, C1QC, CAPG, GM2A, ARL8A, HCK, TREM2, RAPGEF1, SLAMF8, GAA, MMP19, BCL3, TNFSF13, GPX1, CD14, SPHK1, NFKBIE, C1QA, CD84, THEMIS2, GNAI2, CTSL,
ABCD1, HEXB, PPM1M, CYBB, SLC49A3, SIRPA, FBP1, NRROS, CTSD, ACP5, PILRA, CHST11, GRN, MMP9, KCNJ5-AS1, EHD1, ARHGEF2, MS4A4A, CD86, CD68, CHMP4B, MAN2B1, LGALS9, PLA2G7, TNFRSF1B,
SLC8B1, CLEC5A, RHOG, SIGLEC1, NPL, PKD2L1, AMPD3, CXCL16, C5AR1, KIAA0930, PLEKHO1, WDR81, APOBR, RELB, TLR2, PI4K2A, PIK3R5, SQOR, MYO9B, FUCA1, CTSH, STXBP2, CREG1, TWF2, MAFB
